Transcription factor: TFAP2A (transcription factor AP-2 alpha)
Species: Homo sapiens
Database: ChEA3 tissue library, all tissues
Content: genes co-expressed with the factor in samples of this tissue

Co-expressed genes (300):
RAB26 LRFN4 TYR MLANA RHOV BACE2 PMEL TIGD5 SLC7A5 SLC24A5 MCRIP2 SIK1 PERP ZNF831 BRD9 SPSB2 JMJD8 HMG20B MFSD12 SMAD6 NPY4R CDK2 HOXC11 EME2 PAQR4
TLCD1 SGK1 WFIKKN1 IER5L MSLNL KAZALD1 DCT ST6GALNAC2 CTB-60B18.10 SLC45A2 CH507-42P11.8 BRD2 DNASE1L2 CSNK1D DUS1L EPPK1 TMEM184A NPY4R2 RAB11FIP3 TEX2 TBX3 RECQL4 HOXC13 ZBTB45P2 SH3PXD2A
SLC33A2 MCCD1 SOX10 BRICD5 CDT1 AADACL2 PZP DMPK MC1R GPR143 SACK1H RPTOR TRIM41 MITF KRT77 HAGHL CABLES1 ANKLE2 BPIFC RAI1 TMC5 TAS1R3 TSSK5P DSC3 MYO19
HEXIM1 TONSL RTEL1-TNFRSF6B HR TYRP1 ZNF646 PKMYT1 ZNF276 SLC35B2 JRK CAPNS2 ADAMTS1 SERPINB13 MAP3K12 FSTL3 ATN1 RABGGTB AVPI1 FOXM1 DSP CNOT12 DSG1 SNAI2 UFSP1 ENOSF1
NHSL3 CITED4 ESRP2 JUP IGSF3 FZR1 SLC38A2 NECTIN4 CTC-281F24.5 PTPN14 TEKTIP1 RNF40 ANTKMT CLPTM1L SLFNL1 NPTX1 BCL9L SCRIB ITPRIPL2 DLG5 FOXC1 AC004980.7 NCCRP1 TFAP2C SERPINB5
TANC1 EXOC3 CPS1 TRIM29 LTBR METRN TMEM45A ZNF446 CSNK1E ZDHHC11 KLF5 GIPC1 SLC16A6 RARG CDC42EP1 PPP1R13L TMEM120B TP63 PLK2 LDLR ZNF324 SLC25A10 SETD1A MRNIP HOXC10
NPLOC4 PRR25 ADAM15 P2RY11 BEST1 LAMA5 TRAF4 TRIM11 CDKN2A GIPC3 ANKRD52 TLCD3A CCDC85C CCN1 FMN1 CLCN7 ACP4 HGS L1CAM TRIP13 GRHL2 MYC PLOD3 MYO1C CTU2
IQGAP3 KIF13A LONP1 GLIS2 SLC3A2 MTCL1 ZBTB12 ZNF687 RIPK4 FSCN2 IRF6 AKR7A2P1 MT-ND5 CDH3 GLI4 SSH3 P2RX2 PHACTR1 ZNF703 AKT1S1 MAT2A TRPM1 OCA2 SF3B3 GPS1
RHBDF1 KRT8P29 SAMD11 LRRC24 TACSTD2 PIP5K1A ZNF629 PPP1R10 RRP7A RABL6 RNF225 KPLCE PRSS53 PROM2 SYDE1 MYOF COL7A1 KLK8 PPP1R26P1 SEMA3F SLC16A3 URB1 CBX8 MLPH ZNF598
LZTR1 PEX39 NSUN2 DDX11 LRRC14 LENEP NAXE CARD14 BCAR1 WWC1 CHERP CBX4 DDIT4 TEAD3 IRX5 KIRREL1 HOXA13 INCENP MAFK MLST8 MST1R SSTR1 ROPN1B GPR179 LZTS2
ACTN4 SLC4A2 PHLDA3 LYPD3 VTCN1 FAM167B CLUH ZBTB45 CITED2 MTCL2 ID1 ADGRF4 ST3GAL4 CGB7 RCE1 PLEKHH3 AMOTL2 EMG1 EIF4G1 PKP3 PPP1R15B C8orf82 PIEZO1 LY6K SERTAD4
TBC1D16 EXT1 GJB3 ERF E4F1 HSPB1 LRRC8E KRT17 ALDH3B2 CRTAP TYRO3P BCAR3 TBC1D7 HPDL CD9 EPS8L1 FOXK2 INPPL1 WDR90 SDC1 NDUFB10 GJA1 ARHGAP39 POLR3H TGIF1
